Set: CDK18
Species: Homo sapiens
Database: Enrichr library BioPlex 2017
Set type: proteins that physically interact with the named protein or belong to its complex
Resource: http://bioplex.hms.harvard.edu/

Genes (14):
ACKR2 CA4 CDK15 CDK16 DNLZ DUSP7 FGR FKBP5 HSP90AA1 HSP90AA5P HSP90AB1 MTA2 SFXN2 TTC29
